Disease: chronic neutrophilic leukemia
Species: Rattus norvegicus
Database: Alliance of Genome Resources disease annotations
Description: A chronic leukemia characterized by neutrophilic leukocytosis with no detectable Philadelphia chromosome or BCR/ABL fusion gene.
Identifier: DOID:0080187
Synonyms: chronic neutrophilic leukemias
Parent terms: is a myeloid neoplasm; is a chronic leukemia
Evidence codes: IEA electronic annotation

Associated genes (1):
- Csf3r (colony stimulating factor 3 receptor): implicated via orthology, IEA based on CSF3R (Hsa)
